Organism: Homo sapiens
Source: Harmonizome dataset GeneRIF Biological Term Annotations
Set type: biological term
Association: gene-biological term associations from literature-supported statements describing functions of genes
Measurement: association by literature curation

Genes (13):
ABCB1, ARSB, F3, GALNS, GUSB, HGSNAT, HYAL1, IDS, IDUA, KITLG, MTOR, NAGLU, TNF

Gene set: mps
